# CPXCR1 (CPX chromosome region candidate 1)

Organism: Homo sapiens
Source: ChEA3 tissue library, hematopoietic
Content: genes co-expressed with the factor in samples of this tissue

Co-expressed genes (300):
VN1R92P, USP9YP27, IGHVIII-67-2, PRAMEF10, CT476828.1, CT476828.10, CT476828.12, CT476828.13, CT476828.14, CT476828.16, CT476828.17, CT476828.18, CT476828.19, CT476828.2, CT476828.23, CT476828.24, CT476828.25, CT476828.3, CT476828.4, CT476828.6, CT476828.9, RP11-93K22.7, AC006133.7, RP11-272G22.1, SPANXN3,
CYCSP8, TUBB8P5, OR10J7P, PGAM1P9, OR2M7, CST11, SLC20A1P1, ASCL3, FSHB, RP11-56P9.8, RAB28P3, DPP3P1, RP11-7G12.2, DUX4L8, EEF1A1P40, MTND4P31, PNLIP, CA15P2, SOX3, VN1R34P, SSU72L4, RP11-118M12.1, AQP12A, LMAN1L, MTHFR,
RP11-795A2.3, RP13-26D14.2, RP11-305A4.5, OR4D10, ADAM3B, OR11K2P, TAS2R2, FAM166AP9, MBD3L4, TRBV25OR9-2, SLC9B1P3, RP11-852E15.1, SLC22A7, C11orf16, DUX4L20, DUX4L22, DUX4L23, DUX4L24, OR1F2P, DUX4L25, CH507-9B2.9, RP11-81M19.3, RP11-275N1.3, CH507-236L23.5, CLUHP5,
HNRNPCP9, H2AB3, C2CD4D, DBX2, RP11-64D22.5, MTCYBP31, YBX1P5, GMPSP1, MBD3L3, PPATP2, PLK5, ORAI2, HNRNPDLP4, AQP12B, TRIM51DP, RP11-809H16.3, OR4U1P, OR10H3, RP11-707M1.7, AC007742.3, ELOCP26, CICP11, HM190170.1, MTND5P18, RP11-404F10.6,
CLEC9A, RP11-572M11.2, TRIM64DP, PCBP3, SPTLC1P3, SCML2P1, RP11-62H7.3, ZDBF2, RPS2P25, ALG5, NF1P12, RP11-294C11.3, RP11-506H20.2, OR7E129P, CTD-2355J17.2, RP11-520H14.1, SDR9C7, ANHX, TMEM139, HDHD3, HOXD3, EBLN1, RP11-748L13.7, TMEM202, HMGCS2,
ELOCP22, PRSS38, IFNA13, HSPA8P18, RPL36AP35, LETM1P2, SOAT2, RP11-723O4.3, RNF7, PABPC1P12, LRRTM1, KARS1P1, CDY5P, CDY9P, OR7E23P, RPL5P4, UCN2, RP11-557J10.3, PAX2, RP11-395C3.1, ZNF840P, NCBP3, CSMD1, AC125238.2, AC130360.8,
RP4-609E1.2, SMLR1, TRIP11, RP4-801G22.3, OR4K14, NHLH2, RP11-438P9.2, FAM166AP5, ACTR5, HOMER2P2, AP000593.5, SLC22A24, CSNK1G1, CTBP2P1, AP000357.4, DAO, OCSTAMP, RP11-115D7.3, HAL, PDXDC1, KPNA7, PSMD8P1, SNX18P10, RP11-416N13.1, UGT2B24P,
RPSAP55, DRD2, NDUFB3, CBX1P3, BCAR1, SAGE4P, BCL2L2-PABPN1, RP11-269M20.1, CTC-459F4.7, KB-1247B1.1, MROH4P, RP11-35D5.4, FAM27D1, SCRT2, RP5-1097F14.1, NEK2P4, USP17L20, RP5-1115A15.2, RP5-1024G6.9, POU4F3, CAPN13, LAX1, NUTM1, NOP14, MTCO3P20,
GFI1, MGAT4D, ZNF736P1Y, SRP54-AS1, NPIPB7, CFAP47, G6PC2, CCDC7, CBX1, RP11-702L6.1, KRT8P4, OR2T12, SETP14, TIAM1, GOLGA6A, CDC37, USF3, SLTM, TXNDC2, CYB5R1, ATP8A2P3, OR5BJ1P, RRM2P2, FAM135B, HHAT,
RP11-511I11.2, PCDHGA4, XKR7, GMNC, OTUD1, USP26, PCDHGA3, RP11-174O3.3, AP2A2, CDH13, TMEFF1, TUBG1P, SPDYE4, SDAD1P2, HASPIN, RSPO3, RAD23BP3, GLRA3, ZGRF1, PRAMEF14, RP11-58A17.3, CTD-2026G22.1, AMMECR1L, RP11-72H11.1, AC008264.4,
CSPG4P13, PRDM10, SEMA5B, PCDHGA2, CORO2A, EFCAB9, PRSS51, TBX1, SPDYE7P, SLC25A5, EPHB3, AL355480.3, RP11-814E24.3, RP11-451H23.1, SLC1A7, DLX4, ARID4A, CTD-3006G17.2, USP17L7, RP11-211N8.6, RP11-244F12.1, OR56A5, PPP1R26P4, VN2R3P, CNBD1,
CDH17, C16orf96, RPL29P30, RP3-403A15.1, RP11-457M11.6, DRP2, TRIM49, CYLC1, PCDHGB3, LMX1A, UBE2V1P2, INSM2, SLITRK2, LGSN, SRPX2, NLRP4, CH17-184J24.1, TBX6, PPP1R2, RP11-416L21.2, ZNF518A, POTEA, C1orf185, REXO1L12P, CCDC172
